Organism: Homo sapiens
Source: Enrichr library Rummagene signatures
Set type: gene sets mined from supplementary tables of open-access papers
Resource: https://rummagene.com/

Labelled down (48):
LMO4, MECR, MICAL2, MRTFA, MTA2, MYBBP1A, NR1H4, PIM1, PINK1, PIP4P2, PRKRA, PRRX1, PRSS1, PRSS2, PRSS3, PRSS3P2, PSMD7, RBM39, RELA, RNF25, RNF40, RTF1, RUNX1, RUVBL2, SAFB,
SCRT2, SEMA3E, SHROOM3, SMAD6, SMARCA4, SMARCC1, SMO, SNCA, SNX6, SOD2, TANK, TCIRG1, TGIF1, THOC5, TICAM1, TMEM203, TRIM25, TRPV4, TUBB4A, UBAP2, YAP1, ZNF593, ZNF704

Gene set: PMC6547541-13059 2019 1713 MOESM2 ESM.xlsx-Betw DN-Unnamed 67
Study: PMC6547541
